Organism: Arabidopsis thaliana
Source: Gene Ontology annotations
Aspect: biological process
Evidence codes: IMP mutant phenotype

Genes annotated directly (1):
- MYC2 (Basic helix-loop-helix (bHLH) DNA-binding family protein): acts upstream of or within, IMP PMID:17616737

Further genes annotated to more specific terms (12):
- AT2G38240 (2-oxoglutarate (2OG) and Fe(II)-dependent oxygenase superfamily protein)
- AT3G01310 (Phosphoglycerate mutase-like family protein)
- AT3G11180 (2-oxoglutarate (2OG) and Fe(II)-dependent oxygenase superfamily protein)
- AT3G14395 (uncharacterized protein)
- AT4G39830 (Cupredoxin superfamily protein)
- AT5G05600 (2-oxoglutarate (2OG) and Fe(II)-dependent oxygenase superfamily protein)
- GPX7 (glutathione peroxidase 7)
- GSTU4 (glutathione S-transferase tau 4)
- JRG21 (jasmonate-regulated gene 21)
- LOX5 (PLAT/LH2 domain-containing lipoxygenase family protein)
- PAD4 (alpha/beta-Hydrolases superfamily protein)
- SR1

GO term: regulation of defense response to insect
Any process that modulates the frequency, rate or extent of defense response to insect.
Identifier: GO:2000068
Synonyms: regulation of physiological defense response to insect
Parent terms: is a regulation of response to biotic stimulus; is a regulation of defense response; is a regulation of response to external stimulus
Regulates: regulates defense response to insect
Child terms with annotated genes: negative regulation of defense response to insect (5); positive regulation of defense response to insect (7)
